# P lineages variant WBPhenotype:0000099

Organism: Caenorhabditis elegans
Source: WormEnrichr library Phenotypes WormBase 2018
Set type: genes associated with a phenotype

Genes (19):
mpk-1, mig-14, tcl-2, lin-15B, unc-84, egl-18, unc-83, lin-26, gex-3, soc-2, lin-15A, ced-3, pie-1, wve-1, lin-39, unc-3, pry-1, bar-1, sem-4
